Disease: X-linked dystonia-parkinsonism
Species: Homo sapiens
Database: Alliance of Genome Resources disease annotations
Description: A focal dystonia that is characterized by parkinsonism that is frequently accompanied by focal dystonia and progresses to generalized dystonia that has material basis in X-linked recessive inheritance of SVA retrotransposon insertion in the intron of the TATA-box binding protein associated factor 1 gene (TAF1) on chromosome Xq13.1.
Identifier: DOID:0090057
Synonyms: DYT3; Lubag; Lubag Syndrome; Torsion Dystonia-Parkinsonism, Filipino Type; XDP; X-Linked Dystonia-Parkinsonism Syndrome
Parent terms: is a focal dystonia; is a X-linked recessive disease
Evidence codes: IAGP association of genotype and phenotype

Associated genes (1):
- TAF1 (TATA-box binding protein associated factor 1): implicated, IAGP
